Organism: Candida albicans SC5314
Source: Gene Ontology annotations
Aspect: biological process
Evidence codes: IEA electronic annotation

Genes annotated directly (1):
- TUB1 (alpha-tubulin): acts upstream of or within, IEA

Further genes annotated to more specific terms (5):
TUB2, CAALFM_CR10420WA, CAALFM_C104970WA, DNM1, NUM11

GO term: mitochondrion distribution
Any process that establishes the spatial arrangement of mitochondria between and within cells.
Identifier: GO:0048311
Synonyms: distribution of mitochondria; mitochondrial distribution
Parent terms: is a mitochondrion localization
Child terms with annotated genes: mitochondrion inheritance (1); intracellular distribution of mitochondria (4)
